Organism: Rattus norvegicus
Source: Alliance of Genome Resources disease annotations
Evidence codes: IEA electronic annotation

Associated genes (4):
- Elp4 (elongator acetyltransferase complex subunit 4): implicated via orthology, IEA based on ELP4 (Hsa)
- Elp4-ps1 (elongator acetyltransferase complex subunit 4, pseudogene 1): implicated via orthology, IEA based on ELP4 (Hsa)
- Pax6 (paired box 6): implicated via orthology, IEA based on PAX6 (Hsa)
- Trim44 (tripartite motif-containing 44): implicated via orthology, IEA based on TRIM44 (Hsa)

Further genes annotated to more specific terms (1):
- Itpr1 (inositol 1,4,5-trisphosphate receptor, type 1)

Disease: aniridia
An iris disease that is characterized by a complete or partial absence of the colored part of the eye.
Identifier: DOID:12271
Synonyms: absent iris; AN; aplasia of iris; congenital aniridia; irideremia; isolated aniridia
Parent terms: is a iris disease; is a Hereditary Eye Diseases; is a Eye Abnormalities
Child terms with annotated genes: aniridia 1 (1); Gillespie syndrome (1); WAGR syndrome (1)
